# male gonad

Organism: Caenorhabditis elegans
Source: Alliance of Genome Resources curated wild-type expression

gonad of a male animal, produces sperm.

Genes expressed here (60):
- apn-1 (Apurinic-apyrimidinic endonuclease): (Nematoda Life Stage, RNA in situ) PMID:25772110
- clec-197 (C-type lectin domain-containing protein): (Nematoda Life Stage, in situ reporter) PMID:15987632
- cnb-1 (EF-hand domain-containing protein;Protein phosphatase 2B regulatory subunit cnb-1): (Nematoda Life Stage, immunohistochemistry) PMID:12221132
- cyb-1 (G2/mitotic-specific cyclin-B1): (Nematoda Life Stage, immunohistochemistry) PMID:28705837
- cyb-3 (G2/mitotic-specific cyclin-B3): (Nematoda Life Stage, immunohistochemistry) PMID:28705837
- egl-5 (Homeobox protein egl-5): (Nematoda Life Stage, immunohistochemistry) PMID:10049576
- exo-3 (DNA-(apurinic or apyrimidinic site) endonuclease;exodeoxyribonuclease III): (Nematoda Life Stage, RNA in situ) PMID:25772110
- F01D4.5 (PHD-type domain-containing protein): (Nematoda Life Stage, in situ reporter) PMID:31043480
- fkh-6 (Forkhead transcription factor fkh-6): (L3 larva Ce, expression assay) PMID:32550370
- ins-31 (INSulin related): (Nematoda Life Stage, in situ reporter) PMID:15987632
- ketn-1 (Kettin homolog): (Nematoda Life Stage, RNA in situ) PMID:10669599
- mpz-3 (PDZ domain-containing protein): (Nematoda Life Stage, RT-PCR) PMID:19797044
- msp-10 (Major sperm protein 10/36/56/76): (Nematoda Life Stage, immunohistochemistry) PMID:15975936
- msp-113 (Major sperm protein 19/31/40/45/50/51/53/59/61/65/81/113/142): (Nematoda Life Stage, immunohistochemistry) PMID:15975936
- msp-142 (Major sperm protein 19/31/40/45/50/51/53/59/61/65/81/113/142): (Nematoda Life Stage, immunohistochemistry) PMID:15975936
- msp-152 (Major sperm protein 152): (Nematoda Life Stage, immunohistochemistry) PMID:15975936
- msp-19 (Major sperm protein 19/31/40/45/50/51/53/59/61/65/81/113/142): (Nematoda Life Stage, immunohistochemistry) PMID:15975936
- msp-29: (Nematoda Life Stage, immunohistochemistry) PMID:15975936
- msp-3 (Major sperm protein 3): (Nematoda Life Stage, immunohistochemistry) PMID:15975936
- msp-31 (Major sperm protein 19/31/40/45/50/51/53/59/61/65/81/113/142): (Nematoda Life Stage, immunohistochemistry) PMID:15975936
- msp-32 (Major sperm protein 32): (Nematoda Life Stage, immunohistochemistry) PMID:15975936
- msp-33 (Major sperm protein 33): (Nematoda Life Stage, immunohistochemistry) PMID:15975936
- msp-36 (Major sperm protein 10/36/56/76): (Nematoda Life Stage, immunohistochemistry) PMID:15975936
- msp-37 (pseudo): (Nematoda Life Stage, immunohistochemistry) PMID:15975936
- msp-38 (Major sperm protein 38): (Nematoda Life Stage, immunohistochemistry) PMID:15975936
- msp-40 (Major sperm protein 19/31/40/45/50/51/53/59/61/65/81/113/142): (Nematoda Life Stage, immunohistochemistry) PMID:15975936
- msp-41: (Nematoda Life Stage, immunohistochemistry) PMID:15975936
- msp-42 (pseudo): (Nematoda Life Stage, immunohistochemistry) PMID:15975936
- msp-45 (Major sperm protein 19/31/40/45/50/51/53/59/61/65/81/113/142): (Nematoda Life Stage, immunohistochemistry) PMID:15975936
- msp-46: (Nematoda Life Stage, immunohistochemistry) PMID:15975936
- msp-47: (Nematoda Life Stage, immunohistochemistry) PMID:15975936
- msp-49 (Major sperm protein 49): (Nematoda Life Stage, immunohistochemistry) PMID:15975936
- msp-50 (Major sperm protein 19/31/40/45/50/51/53/59/61/65/81/113/142): (Nematoda Life Stage, immunohistochemistry) PMID:15975936
- msp-51 (Major sperm protein 19/31/40/45/50/51/53/59/61/65/81/113/142): (Nematoda Life Stage, immunohistochemistry) PMID:15975936
- msp-52 (pseudo): (Nematoda Life Stage, immunohistochemistry) PMID:15975936
- msp-53 (Major sperm protein 19/31/40/45/50/51/53/59/61/65/81/113/142): (Nematoda Life Stage, immunohistochemistry) PMID:15975936
- msp-54: (Nematoda Life Stage, immunohistochemistry) PMID:15975936
- msp-55 (Major sperm protein 55/57): (Nematoda Life Stage, immunohistochemistry) PMID:15975936
- msp-56 (Major sperm protein 10/36/56/76): (Nematoda Life Stage, immunohistochemistry) PMID:15975936
- msp-57 (Major sperm protein 55/57): (Nematoda Life Stage, immunohistochemistry) PMID:15975936
- msp-58 (MSP domain-containing protein): (Nematoda Life Stage, immunohistochemistry) PMID:15975936
- msp-59 (Major sperm protein 19/31/40/45/50/51/53/59/61/65/81/113/142): (Nematoda Life Stage, immunohistochemistry) PMID:15975936
- msp-60: (Nematoda Life Stage, immunohistochemistry) PMID:15975936
- msp-63 (Major sperm protein 63): (Nematoda Life Stage, immunohistochemistry) PMID:15975936
- msp-64 (Major sperm protein 19/31/40/45/50/51/53/59/61/65/81/113/142): (Nematoda Life Stage, immunohistochemistry) PMID:15975936
- msp-65 (Major sperm protein 19/31/40/45/50/51/53/59/61/65/81/113/142): (Nematoda Life Stage, immunohistochemistry) PMID:15975936
- msp-71 (pseudo): (Nematoda Life Stage, immunohistochemistry) PMID:15975936
- msp-72: (Nematoda Life Stage, immunohistochemistry) PMID:15975936
- msp-74 (MSP domain-containing protein): (Nematoda Life Stage, immunohistochemistry) PMID:15975936
- msp-76 (Major sperm protein 10/36/56/76): (Nematoda Life Stage, immunohistochemistry) PMID:15975936
- msp-77 (Major sperm protein 77/79): (Nematoda Life Stage, immunohistochemistry) PMID:15975936
- msp-78 (Major sperm protein 78): (Nematoda Life Stage, immunohistochemistry) PMID:15975936
- msp-79 (Major sperm protein 77/79): (Nematoda Life Stage, immunohistochemistry) PMID:15975936
- msp-81 (Major Sperm Protein): (Nematoda Life Stage, immunohistochemistry) PMID:15975936
- odc-1 (Ornithine decarboxylase): (Nematoda Life Stage, in situ reporter) PMID:15449707
- old-1 (Tyrosine-protein kinase receptor old-1): (Nematoda Life Stage, in situ reporter) PMID:11591319
- pmr-1 (Calcium-transporting ATPase): (Nematoda Life Stage, in situ reporter) PMID:15670846
- smz-1 (PDZ domain-containing protein): (Nematoda Life Stage, RT-PCR) PMID:19797044
- ssp-16 (Sperm-specific class P protein 16): (Nematoda Life Stage, RNA in situ) PMID:19797044; (Nematoda Life Stage, RT-PCR) PMID:19797044
- stam-1 (Signal transducing adapter molecule 1): (Nematoda Life Stage, in situ reporter) PMID:17581863

Further genes annotated to more specific terms (67):
acr-16 aqp-3 arg-1 arx-7 B0207.5 bar-1 C09G12.5 clec-137 clec-161 clec-207 clec-219 cul-3 ddo-3 dmd-3 efa-6 egl-8 enpp-1 eor-1 exc-9 F17E9.3 F59B2.12 fipr-17 gar-3 glr-2 gon-1
him-1 him-4 hlh-12 hlh-2 itr-1 K09C8.2 lag-2 let-70 let-721 lin-17 lin-29 lnkn-1 mab-20 mab-3 mig-2 mig-5 nhr-67 nob-1 pkc-1 plc-3 plc-4 plg-1 pqn-41 R03H10.4 rbx-1
rme-4 sek-1 set-16 smc-4 snt-1 sphk-1 srf-3 srsx-18 srx-45 swd-2.2 swm-1 ten-1 try-5 unc-5 wrm-1 yif-1 zmp-1

Identifier: WBbt:0006794
Parent terms: is a gonad
Child terms with annotated genes: linker cell (41); vas deferens (24); male distal tip cell (6); seminal vesicle (7)
